Organism: Aspergillus nidulans FGSC A4
Source: Gene Ontology annotations
Aspect: cellular component
Evidence codes: IBA biological aspect of ancestor

Genes annotated directly (3):
- ANIA_02105 (mRNA splicing protein SMD1): part of, IBA
- ANIA_02007 (putative small nuclear ribonucleoprotein SmD3): part of, IBA
- ANIA_01495 (putative small nuclear ribonucleoprotein SmG): part of, IBA

Further genes annotated to more specific terms (1):
- ANIA_01507 (DUF3807 domain-containing protein)

GO term: SMN-Sm protein complex
A protein complex formed by the association of several methylated Sm proteins with the SMN complex; the latter contains the survival motor neuron (SMN) protein and at least eight additional integral components, including the Gemin2-8 and unrip proteins; additional proteins, including galectin-1 and galectin-3, are also found in the SMN-SM complex. The SMN-Sm complex is involved in spliceosomal snRNP assembly in the cytoplasm.
Identifier: GO:0034719
Parent terms: is a Sm-like protein family complex; part of cytoplasm
Child terms with annotated genes: SMN complex (1)
